Gene set: Droperidol
Species: Homo sapiens
Database: Enrichr library IDG Drug Targets 2022
Set type: protein targets of a drug or compound
Resource: https://drugcentral.org/

Genes (23):
- ADRA1A (adrenoceptor alpha 1A)
- ADRA1B (adrenoceptor alpha 1B)
- ADRA1D (adrenoceptor alpha 1D)
- ADRA2A (adrenoceptor alpha 2A)
- ADRA2B (adrenoceptor alpha 2B)
- ADRA2C (adrenoceptor alpha 2C)
- CHRM4 (cholinergic receptor muscarinic 4)
- CHRM5 (cholinergic receptor muscarinic 5)
- DRD1 (dopamine receptor D1)
- DRD2 (dopamine receptor D2)
- DRD3 (dopamine receptor D3)
- DRD4 (dopamine receptor D4)
- HRH1 (histamine receptor H1)
- HTR1A (5-hydroxytryptamine receptor 1A)
- HTR2A (5-hydroxytryptamine receptor 2A)
- HTR2B (5-hydroxytryptamine receptor 2B)
- HTR2C (5-hydroxytryptamine receptor 2C)
- HTR4 (5-hydroxytryptamine receptor 4)
- KCNH2 (potassium voltage-gated channel subfamily H member 2)
- PGRMC1 (progesterone receptor membrane component 1)
- SCN1A (sodium voltage-gated channel alpha subunit 1)
- SCN2A (sodium voltage-gated channel alpha subunit 2)
- SCN3A (sodium voltage-gated channel alpha subunit 3)
